GO term: L-allo-threonine aldolase activity
Species: Arabidopsis thaliana
Database: Gene Ontology annotations
Description: Catalysis of the reaction: L-allo-threonine = glycine + acetaldehyde.
Identifier: GO:0008732
Synonyms: L-allo-threonine acetaldehyde-lyase activity
Parent terms: is a threonine aldolase activity
Aspect: molecular function
Evidence codes: EXP inferred from experiment; IBA biological aspect of ancestor; IEA electronic annotation

Genes annotated directly (2):
- THA1 (threonine aldolase 1): enables, EXP PMID:15255874; IBA; IEA
- THA2 (threonine aldolase 2): enables, EXP PMID:17172352; IBA; IEA
